Organism: Homo sapiens
Source: Harmonizome dataset Rummagene Transcription Factor Associations 2026
Set type: transcription factor
Association: gene-transcription factor associations from automated text-mining of biomedical literature
Measurement: association by text-mining

Genes (59):
- ADAM8 (ADAM metallopeptidase domain 8)
- AP2S1 (adaptor related protein complex 2 subunit sigma 1)
- BCAR3 (BCAR3 adaptor protein, NSP family member)
- BLMH (bleomycin hydrolase)
- BZW2 (basic leucine zipper and W2 domains 2)
- CCL3 (C-C motif chemokine ligand 3)
- CCR2 (C-C motif chemokine receptor 2)
- CD1C (CD1c molecule)
- CD79A (CD79a molecule)
- CENPU (centromere protein U)
- CERS6 (ceramide synthase 6)
- COMTD1 (catechol-O-methyltransferase domain containing 1)
- COX5A (cytochrome c oxidase subunit 5A)
- DBI (diazepam binding inhibitor, acyl-CoA binding protein)
- EPS8L2 (EPS8 signaling adaptor L2)
- FAM81A (family with sequence similarity 81 member A)
- FCGBP (Fc gamma binding protein)
- FGD2 (FYVE, RhoGEF and PH domain containing 2)
- FGFR1 (fibroblast growth factor receptor 1)
- FMOD (fibromodulin)
- GEMIN7 (gem nuclear organelle associated protein 7)
- GLMP (glycosylated lysosomal membrane protein)
- GPR183 (G protein-coupled receptor 183)
- HIGD2A (HIG1 hypoxia inducible domain family member 2A)
- HMOX1 (heme oxygenase 1)
- HSF4 (heat shock transcription factor 4)
- IGLL5 (immunoglobulin lambda like polypeptide 5)
- IL17RB (interleukin 17 receptor B)
- IL27RA (interleukin 27 receptor subunit alpha)
- ITGA3 (integrin subunit alpha 3)
- KIF15 (kinesin family member 15)
- KPNA2 (karyopherin subunit alpha 2)
- LAMTOR2 (late endosomal/lysosomal adaptor, MAPK and MTOR activator 2)
- LTK (leukocyte receptor tyrosine kinase)
- MAP6 (microtubule associated protein 6)
- MGAT4B (alpha-1,3-mannosyl-glycoprotein 4-beta-N-acetylglucosaminyltransferase B)
- MPG (N-methylpurine DNA glycosylase)
- MST1 (macrophage stimulating 1)
- NAB2 (NGFI-A binding protein 2)
- NTHL1 (nth like DNA glycosylase 1)
- PLEKHA7 (pleckstrin homology domain containing A7)
- QDPR (quinoid dihydropteridine reductase)
- QPCTL (glutaminyl-peptide cyclotransferase like)
- RGS10 (regulator of G protein signaling 10)
- RNASE6 (ribonuclease A family member 6)
- SEMA7A (semaphorin 7A (JohnMiltonHagen blood group))
- SHMT2 (serine hydroxymethyltransferase 2)
- SIGLEC10 (sialic acid binding Ig like lectin 10)
- SLC25A19 (solute carrier family 25 member 19)
- SLC7A5 (solute carrier family 7 member 5)
- SPECC1 (sperm antigen with calponin homology and coiled-coil domains 1)
- SRGN (serglycin)
- SYTL1 (synaptotagmin like 1)
- TLR10 (toll like receptor 10)
- TOP2A (DNA topoisomerase II alpha)
- TPI1 (triosephosphate isomerase 1)
- VDAC1 (voltage dependent anion channel 1)
- WARS1 (tryptophanyl-tRNA synthetase 1)
- WNT16 (Wnt family member 16)

Set: PMC11601945-jci-134-173770-s148.pdf-6-ENSG00000137309_HMGA1
Study: PMC11601945
